Disease: autosomal recessive limb-girdle muscular dystrophy type 26
Species: Rattus norvegicus
Database: Alliance of Genome Resources disease annotations
Description: An autosomal recessive limb-girdle muscular dystrophy characterized by adult-onset weakness that primarily affects the proximal muscles of the lower limbs that has material basis in homozygous mutation in the POPDC3 gene on chromosome 6q21.
Identifier: DOID:0061131
Synonyms: autosomal recessive limb-girdle muscular dystrophy-26; LGMDR26
Parent terms: is a autosomal recessive limb-girdle muscular dystrophy
Evidence codes: IEA electronic annotation

Associated genes (1):
- Popdc3 (popeye domain cAMP effector 3): implicated via orthology, IEA based on POPDC3 (Hsa)
